microRNA set: divalent inorganic cation transmembrane transporter activity
Species: Homo sapiens
Database: miEAA, miRPathDB GO Molecular function mature

microRNAs (2):
- hsa-miR-7846-3p
- hsa-miR-126-3p
